Disease: Dubin-Johnson syndrome
Species: Drosophila melanogaster
Database: Alliance of Genome Resources disease annotations
Description: A bilirubin metabolic disorder that involves elevated levels of unconjugated bilirubin without elevation of liver alanine transaminase and aspartate transaminase enzymes as a result of the deficient ability of hepatocytes to secrete conjugated bilirubin into the bile.
Identifier: DOID:12308
Synonyms: ABCC2-RELATED CONDITION; ABCC2-RELATED DISORDERS; chronic idiopathic jaundice; chronic idiopathic jaundices; DJS; HBLRDJ
Parent terms: is a neonatal jaundice; is a Hereditary Hyperbilirubinemia
Evidence codes: IEA electronic annotation

Associated genes (7):
- Moe (Moesin): implicated via orthology, IEA based on Rdx (Mmu)
- MRP (Multidrug-Resistance like Protein 1): marker via orthology, IEA based on Abcc3 (Rno) | implicated via orthology, IEA based on ABCC2 (Hsa)
- Oatp33Ea (Organic anion transporting polypeptide 33Ea): marker via orthology, IEA based on Slco1a1 (Rno), Slco1a4 (Rno)
- Oatp58Da (Organic anion transporting polypeptide 58Da): marker via orthology, IEA based on Slco1a4 (Rno)
- Oatp58Db (Organic anion transporting polypeptide 58Db): marker via orthology, IEA based on Slco1a1 (Rno), Slco1a4 (Rno)
- Oatp58Dc (Organic anion transporting polypeptide 58Dc): marker via orthology, IEA based on Slco1a4 (Rno)
- Oatp74D (Organic anion transporting polypeptide 74D): marker via orthology, IEA based on Slco1a1 (Rno), Slco1a4 (Rno)
